microRNA set: regulation of nitrogen compound metabolic process
Species: Mus musculus
Database: miEAA, miRPathDB GO Biological process mature

microRNAs (11):
mmu-miR-450a-5p, mmu-miR-713, mmu-miR-133b-3p, mmu-miR-186-5p, mmu-miR-100-3p, mmu-miR-369-5p, mmu-miR-501-5p, mmu-miR-1932, mmu-miR-1936, mmu-miR-3080-3p, mmu-miR-7085-3p
